# decreased hippocampus pyramidal cell number

Organism: Mus musculus
Source: Mouse Genome Informatics, Mammalian Phenotype annotations of single-gene genotypes

decreased number of the multipolar projection neurons in the hippocampus pyramidal cell layer

Genes whose perturbation gives this phenotype (10):
- Clcn3 (chloride channel, voltage-sensitive 3): Clcn3<tm1Suc>/Clcn3<tm1Suc> PMID:12059962; Clcn3<tm1Lamb>/Clcn3<tm1Lamb> PMID:12470859
- Csf1 (colony stimulating factor 1 (macrophage)): Csf1<op>/Csf1<op> PMID:14613812
- Ctnna2 (catenin alpha 2): Ctnna2<cdf>/Ctnna2<cdf> PMID:11835672
- Epg5 (ectopic P-granules 5 autophagy tethering factor): Epg5<tm1Ygz>/Epg5<tm1Ygz> PMID:23479740
- Nr4a3 (nuclear receptor subfamily 4, group A, member 3): Nr4a3<tm1Omc>/Nr4a3<tm1Omc> PMID:15456880
- Pou1f1 (POU domain, class 1, transcription factor 1): Pou1f1<dw-J>/Pou1f1<dw-J> PMID:9779941
- Stam (signal transducing adaptor molecule (SH3 domain and ITAM motif) 1): Stam<tm1Sug>/Stam<tm1Sug> PMID:11340172
- Szt1: Szt1/Szt1<+> PMID:12700166
- Trib2 (tribbles pseudokinase 2): Trib2<Tg(Thy1-Trh/APP*)2.1Ingm>/Trib2<Tg(Thy1-Trh/APP*)2.1Ingm> PMID:21900558
- Tuba1a (tubulin, alpha 1A): Tuba1a<Jna>/Tuba1a<+> PMID:17218254

Identifier: MP:0009971
Synonyms: decreased hippocampus projection neuron cell number; decreased hippocampus pyramidal neuron cell number; reduced hippocampus projection neuron cell number; reduced hippocampus pyramidal neuron cell number
Parent terms: is a decreased neuron number; is a abnormal hippocampus pyramidal cell morphology
